Transcription factor: PBX4 (PBX homeobox 4)
Species: Homo sapiens
Database: ChEA3 tissue library, liver
Content: genes co-expressed with the factor in samples of this tissue

Co-expressed genes (300):
HENMT1, ATP1A3, SHKBP1, HRK, DOK1, AGTRAP, C8orf44-SGK3, TAGLN2, RP11-341D18.6, VPS37B, ACTB, TBC1D25, UTS2, PKMP1, SLC10A3, ORAI1, FTH1P12, SH3BGRL3, ARPC4, UBL4A, AC005722.4, EIF4A1P13, RHOF, FXYD5, HCST,
CACNG2, SEMA4D, FAM81A, PFN1, DGKZ, HOXC13, ELF4, KRT18P21, PRMT2, PDZD4, CCND3, HOXC11, FTSJ1, AC010522.1, RHOG, RARG, WIPF1, ARHGDIB, KLHL35, RP11-402J6.3, CD55, DOK2, ABTB1, BBLN, APOBEC3C,
PCNPP3, CALHM3, MAF1, PLP2, SLC44A2, GIPC3, VIT, ARPC1B, RP11-490H24.5, B3GALT4, TUBA4A, FNDC11, ADCY3, SH3GL2, IL27RA, GNL3L, KATNB1, CTB-158E9.2, PRR5L, ISY1, CREG2, FCHO1, MOB3A, CDYL, HMGB1P1,
BIN2, AC007229.3, AC092066.6, LPCAT1, HSP90AA4P, WBP11P1, CACNB1, SH2D2A, HLA-E, B2M, RHOT1P1, HCG4P11, RAP1GAP2, B9D2, UBXN11, CATSPER1, MYCBP, APEX2, RBMS2P1, RP11-455B2.9, HMG20B, RP11-257I8.1, SLA2, LTA, LYPLA2P1,
PCMTD1P7, RPS18P1, NF1P12, RASSF1, LDAF1, SDHCP4, MYO10, PKM, PDE4A, DGKA, UBE2MP1, RP11-941H19.1, FCER1G, CD96, THAP11, ASF1B, TMSB4X, CTD-2647E9.1, FAM110A, GPSM3, CARD19, MCIDAS, TRBC2, IFI27L2, PAXX,
JAK3, PNMA1, PDCD5P1, TMEM39B, WBP11, SYK, RTN2, SEPTIN1, DAZAP2, FAM24B, DNAAF3, HDAC1, RP11-182I10.1, FSD1, CLIC3, GPRASP3P1, RP11-766F14.2, HSP90AA5P, TRAFD1, RP11-294C11.5, AP000721.4, MAP3K8, RP11-756P10.3, IKBKE, RPS6KA1,
LLNLR-271C9.1, SH2D1A, MAP4K1, ESRRAP1, RP11-700P18.1, PNRC2P1, HOXC10, PLCD3, RP11-674I16.2, CD27, CTC-554D6.1, C20orf141, CDC42SE2, ADGRE5, RPA1, ARHGAP45, TMEM250, LAT, KRT18P11, HSPD1P2, OSTF1, RP4-785G19.2, RHEBL1, ORAI2, MEI1,
PITPNM1, RP11-188I24.1, RASA3, BRPF1, FOXL2, TXNDC2, IPCEF1, SLC37A1, HSH2D, TRIP13, HNRNPA3P10, FOXE1, CCDC157, FEM1AP1, UBE2S, CDR2L, SYTL1, RP11-715J22.1, POLE3, GMIP, MTND5P12, UNC45B, SSBP4, CACNG8, DAXX,
KCNN4, SMKR1, TEX36, TWF2, IQGAP1, SLC7A5, YWHAZ, MXRA5Y, DYNC2I2, CD28, RHOA, IMPDH1, CIZ1, RP11-514O12.4, RP11-1217F2.9, OTUD6A, RP11-421K23.1, CIMAP1D, HMGN4, RP11-456J20.1, BEGAIN, IRAK1, FOXM1, SV2C, RP11-190A12.7,
RP11-446E9.1, MATK, TCIRG1, FERMT3, RP11-134E15.2, UNC93B1, KCNA3, MTPN, TBXA2R, HOXC5, PIERCE2, PPM1M, HCN2, BORCS6, RSPH9, ARHGAP27, UNC13D, DCK, TOR4A, AL078584.1, C22orf31, CCL5, RAB33A, RP11-51L5.7, MEIOSIN,
UBASH3A, HOXC9, ACOT7, TRAPPC1, IGFL1P1, RAC2, EEF1A2, RGS19, PTPN18, PVRIG, GS1-124K5.12, STK10, FNDC10, MCU, ACTBP14, RNF212, STXBP2, TRERF1, TRAF2, RUBCN, PIM2, TMEM71, PCIF1, RPL23AP7, CXCR3,
C7orf25, ARPC2, CFL1, SIPA1, PXN, RP11-19N8.2, PTP4A2, HNRNPLP2, PRICKLE3, GPR156, P2RY10, ATP2A3, PTMA, RP11-667M19.4, KRT18P1, PFKM, NCOR2, FTH1P21, RP11-810P12.1, AC144530.1, KLRG1, PLEKHA8P1, TRBC1, TNFAIP8, FAM209A
